# positive regulation of protein modification by small protein conjugation or removal (GO:1903322)

Organism: Drosophila melanogaster
Source: FlyEnrichr library GO Biological Process 2018
Set type: genes annotated to a Gene Ontology biological process

Genes (9):
- krz (kurtz)
- Hrs (Hepatocyte growth factor regulated tyrosine kinase substrate)
- SCCRO3 (Squamous cell carcinoma-related oncogene 3)
- fu (fused)
- rpr (reaper)
- Rabex-5 (Rabaptin-5-associated exchange factor for Rab5)
- SCCRO (Squamous cell carcinoma-related oncogene)
- Diap1 (Death-associated inhibitor of apoptosis 1)
- CG9062 (uncharacterized protein)
